Pathway: eptifibatide pharmacodynamics pathway
Species: Homo sapiens
Database: Rat Genome Database Pathway Ontology annotations
Description: The pathway of eftifibatide-interaction and of the biochemical or physiological responses to drug. The platelet aggregation inhibitor belongs to glycoprotein IIb/IIIa inhibitor class. Genetic variations can cause differences in the response of the organism to the drug.
Identifier: PW:0002057
Parent terms: is a eptifibatide drug pathway
Evidence codes: EXP inferred from experiment

Genes annotated directly (2):
- ITGB3 (integrin subunit beta 3): EXP from SMPDB
- ITGA2B (integrin subunit alpha 2b): EXP from SMPDB
